junctional membrane complex
Danio rerio, Gene Ontology annotations

Complex formed in muscle cells between the membrane of the sarcoplasmic reticulum and invaginations of the plasma membrane (T-tubules).

Identifier: GO:0030314
Parent terms: is a protein-containing complex; part of sarcoplasm
Aspect: cellular component
Evidence codes: IBA biological aspect of ancestor; IEA electronic annotation

Genes annotated directly (3):
- jph1a (junctophilin 1a): part of, IEA; IBA
- jph3a (junctophilin 3a): part of, IEA; IBA
- jph3b (junctophilin 3b): part of, IEA; IBA
